# PMC9619222-CTM2-12-e1006-s006.xlsx-supplemental Table5-67 Common Elements In DEG UP And DMR Hyper

Organism: Homo sapiens
Source: Enrichr library Rummagene signatures
Set type: gene sets mined from supplementary tables of open-access papers
Resource: https://rummagene.com/

Labelled up (63):
MRPL23 MVB12B OBSL1 MAP3K15 FBRSL1 FDXR INHA PTPRN2 CCDC88C PRKN C2CD2 CDH23 CNTLN RNLS EGF SFMBT2 GREB1 MYO15A GAS7 USP13 RASSF4 TEX14 WFIKKN2 CHST3 CAMTA1
MPP1 PCDH19 SH2D3C PRKAR1B DENND2B PRRX2 DLGAP1 RAB20 TSPAN10 TKFC MEX3D GNG7 BCL2 ZC3H3 DPP6 RNF212 SOX3 SGCE PEMT MAB21L1 ADAMTSL1 KLF6 SMIM10L2B SDK2 SEZ6L
ALKBH7 NFAM1 PEX7 PLA2G6 SMIM10 WNK3 DENND1C CIT RGS14 DZIP3 COL8A2 SMIM10L2A ITGB2

Study: PMC9619222
